Organism: Mus musculus (genes given as human orthologs)
Source: Harmonizome dataset MPO Gene-Phenotype Associations
Set type: phenotype
Association: gene-phenotype associations from phenotyping studies of knockout mice
Measurement: association by various assays depending on phenotype

Genes (1794):
ROBO4, PIK3CG, SOX9, ADORA2B, TUSC2, VEGFA, SNX13, CREBBP, REN, REV3L, GFI1B, RBM20, GPR180, PDE4D, FOXF1, MAN2B1, DAAM1, SEC24B, JUND, CTTN, PGLYRP1, GRHL2, SLC4A3, ZFP36, CFL1,
TTBK2, SP2, TMED2, HUWE1, NUMB, ADRB1, NOSTRIN, USP18, IL6ST, CXCL12, ANXA7, ITGA4, ADCY10, MARK2, SCN3B, PKD1L1, CHST14, NR1H4, POSTN, PLOD3, CTSA, RPSA, ZMIZ1, ENPP2, PTK2B,
CIROZ, THBS4, TMEM67, INTU, HHEX, DRD3, ACTN4, PZP, TAL1, HOXA2, MEST, CD320, HDAC5, ADIPOQ, GNAI2, FOXM1, SLITRK5, MFGE8, TLR5, PAM, GLRB, NUP155, FN1, ABHD2, HTT,
INHA, UBP1, OXT, SCNN1B, PDCD10, EAF2, BCL2, RRAS, PPARG, HRC, DNAAF4, SLC12A3, GALNT3, FLI1, HDAC2, KDM8, GIPC1, PAX8, PTGS2, WNK4, LATS1, PDGFRA, SUCO, USP9X, RCAN1,
CDH13, GSN, CXADR, TBX20, ADCY6, GRB2, ADH5, MGRN1, FOXJ1, COMT, PKNOX1, KL, PGR, JPH2, BMP4, RPL38, CHRM5, IL6, STK39, ELK3, BRAF, SUFU, LSR, IGHMBP2, RNF7,
CHM, DAND5, PPP1R13L, FOXA2, TOMM5, PTGER4, MTUS1, ELN, NCOA6, TRIP11, TFRC, ATP2A3, ASXL2, SCARB2, PKD2, LMX1B, TMC8, TGFBR1, POPDC2, PDGFB, FGF9, KMT2B, PTGER1, MED12, EFEMP1,
VLDLR, TBX2, IGF1, SP4, OSR1, SOX13, FCER1G, FSTL3, ANKRD17, BAZ1B, MC2R, LTA, DLX5, KRT1, MYCN, CLOCK, AFDN, NGFR, SPTBN1, SH3PXD2B, ZFPM1, ATF2, SNX17, UTF1, GJA5,
PITX1, SPTB, SOCS1, PLAGL1, COL5A1, MAP2K5, HLA-DQB1, PDLIM5, TCF21, ANTXR2, NOTCH2, ATRX, TNFRSF11B, TULP3, PDC, GRHL3, DRD5, TMEM231, EDA, TNFRSF21, CKM, TGFBR3, KCNJ3, TCTN2, NGF,
OXSR1, BBS1, MSI1, HAND2, TRIM63, TEK, TRAF6, MERTK, BICRAL, MED30, RAPGEF4, PLEKHG5, SFRP2, KCNMA1, IFT172, NR4A1, SLC6A18, NPPA, CRHR2, MTHFD1, BMP5, DDC, CCN1, MEF2C, H2AX,
FOXP1, SOX18, KAT6A, ANGPT2, ISL1, RGN, HCN4, PKHD1, NEK6, NPAS2, FGF8, FOLH1, CHRM2, KCNA1, RAC2, MYBPC3, DVL3, BSND, RELA, ABL1, NOS1AP, RPS6KA2, LPAR1, FGFR2, CDKN1B,
PDPN, LAMA1, SPP1, WNT2, GNE, SHARPIN, AMER1, PLIN4, DNAI1, SRL, PLIN5, FLRT3, ELP1, PIP, ACVR2B, GRK5, FIGN, KCNJ2, PKP2, HSF2, FGG, COP1, PDS5B, NR3C1, ARL6,
IL2, AP3B1, DDX5, ANPEP, RHEB, MTF1, TKT, GYS1, MAPK6, NOX1, CRB2, HADHB, CRK, DNM1L, FOXP4, TMBIM1, CAVIN1, INVS, HGS, COL1A2, LAMA5, ALG13, PTPRJ, PLA2G10, RP1,
PON1, HAS2, FUS, F13A1, XIRP2, MMP10, APAF1, ACE, COL15A1, HYDIN, DNASE1L2, CNOT3, TAX1BP1, CNTRL, KCNJ5, ASH1L, CKMT2, SGCG, AXIN2, MYOCD, CPLANE1, UBE2L3, GRIP1, MED24, RB1,
KCNN4, UHMK1, IL12RB2, PLOD1, GBX2, PER2, LTBP1, TACR1, JAG1, IGF2, TERC, GOLM1, CAVIN4, PIP5K1C, KCNA5, EGLN3, SLC2A10, TRAF3IP2, LEFTY2, AMOT, TSPAN12, CYP4A11, CD46, STRAP, AGTR2,
RAP1B, RDH10, FES, ITGA7, ERF, ASIC2, MGAT2, HRAS, VASH2, FOXH1, TBX4, IRS2, BLOC1S1, FSHR, ITGAV, RASA3, S1PR2, CAPNS1, MYD88, KCNQ1, MFSD8, KLF2, TCF7L1, RAG1, UCHL3,
MIR208A, PRKCB, DHRS3, MIXL1, TNFSF4, EFNA1, HOXA1, VEGFC, KLF6, IFNAR1, FFAR3, ABI1, SCARB1, CACNB2, GNA13, GATAD2A, EPHA2, GHRHR, RAMP2, KIAA0586, LATS2, RERE, BMPER, CORIN, AXL,
LACTB2, ACAN, ABCC9, SNX27, YWHAE, NOG, CAVIN2, AGXT2, S100A1, SDHD, PTGIS, PLN, MIA3, DOT1L, MTMR14, PTGDR, FCGR2B, LYVE1, SMYD1, CYP19A1, DRD2, MTTP, CC2D2A, DMPK, B4GALT1,
TUB, ARID4A, CXCR2, CASP9, STIM1, BLM, TRIB3, YBX1, DTNA, IFNG, LDB3, DACT1, DLX1, CALR, NCALD, NPAS3, FZR1, CACNA1D, EFNB2, DCHS1, LRRK2, NKX2-5, POLG, ZDHHC13, WHRN,
CHRM4, ATP8A1, TMOD1, PILRA, PTHLH, AQP1, ADORA3, PIK3CA, CRKL, LTC4S, EPHB4, PAX3, LNPEP, KEL, BBS4, LASP1, PAK4, KIT, LIPG, ACTC1, TRPC3, OTULIN, MAOA, HAND1, ANGPTL4,
SETD2, AKAP10, HSP90B1, PRRX1, TTC7A, LBX1, FAS, VEZF1, OVOL2, DYRK1A, GGCX, NID1, KDM2B, SMARCAD1, CLEC1B, E2F3, CRHR1, POGLUT1, NEDD4, CYSLTR2, DNAH5, NEK8, DNMT3L, HSD17B7, CD28,
LIAS, OPTC, SCN8A, EMD, WNK3, OLR1, MKS1, MYOF, HTR2B, PEPD, TREX1, PLCE1, PTH, PMM2, STMN1, GJC1, BRCA1, KRAS, FANCA, GSTO2, WDR35, RASSF1, TMPRSS6, CDON, TSC22D1,
CD44, GJD3, NPY1R, NOTCH1, PIK3CB, CCDC160, SMN1, TTN, EPHA3, TGFA, MTM1, VAV2, DPH3, SIRT1, FOXO1, ABCC6, NCSTN, NTRK3, ANXA1, SCX, RPGRIP1L, TOM1L2, MKKS, PTGER2, LEP,
HIRA, SLC6A4, HPSE, SMO, WASF2, ALKBH1, KCNJ11, CCR5, MLST8, GRK2, DLC1, CBFB, FGA, ESRRG, MECOM, E2F4, TIPARP, FLNB, RTTN, MYO6, LARGE1, SLC18A2, CITED2, APOE, POLDIP2,
THRA, SPNS2, SLC40A1, MYB, GSE1, CD2AP, FGL2, UNC5B, WWTR1, BCL2L11, BCAM, LRP1, GCM1, PTS, NPRL3, IRX4, CASQ2, MAP3K8, RELB, SGCD, LAMC1, SMAD7, PGLYRP3, ATP1A2, NHLH1,
KLF15, COL4A1, TIE1, VASH1, GAS6, MOSPD3, RAPGEF1, HPS5, EP300, ID1, CHMP5, IHH, AGTR1, ANKRD26, IRF1, KLKB1, RAPGEF2, MDK, SENP1, CTBP2, RUNX1T1, PCSK2, NOTCH3, CCR1, KCNH2,
SMAD9, SLC9A3, DLX3, COL1A1, CACNA2D1, ACADL, EGFL7, LOC102723475, PRDX6, GATA3, OPA1, IFT122, HOPX, POPDC1, IL18, TCF7, TBX1, COL3A1, AGTRAP, PGLYRP4, CCNF, PAPPA2, EGFR, COL18A1, TRIM54,
UACA, LUM, GLI3, STAT1, COX6A2, CD47, TPH1, NFAT5, PROC, NCOR2, IRX3, ARF6, ARAP3, PEX3, ARID3A, AURKB, CYP2E1, PLXND1, CXCR4, DSTN, PRKCA, IKBKB, HMOX1, NOS2, PRDM1,
PARVA, HDAC9, NPY2R, PRKAG1, SSTR2, ARHGEF26, GTF2IRD1, CFLAR, SMG1, RBP4, ATG5, DICER1, HSPG2, DLL1, DES, VHL, SERPINE1, FGF16, RUNX2, DOCK1, PLG, ANKH, GUCY1A1, PHOX2B, TNFRSF1B,
ICAM1, FOXP2, ADGRF5, TREML1, MAPK9, PNN, ESX1, GATA1, BMP2, GPSM1, PTEN, SEMA3A, ACE2, IDUA, RAF1, FLVCR1, CD151, IFT57, MYH9, NFATC1, ATP1A1, PDLIM3, CUL7, PON2, SGCB,
TMEM98, MED23, APLNR, FXR1, AGO2, ANK2, BAG3, APPL1, IRAG1, GLA, C1QTNF5, TK2, EPB41L5, RFX3, WDR83, MMP14, CCDC134, CHRD, IL10, WNK1, ADORA2A, MYO18B, ZRANB2, FGF10, SMARCA4,
HRH3, NDP, AKT1, IL1R1, MBD4, ITGB1BP2, TRPC6, LRP5, ITGA2B, PODXL, IL15, RYR2, POLD1, TXNIP, PPP1R3C, NPR1, RBPJ, TDG, NKX2-1, MAN1A2, MT-CO1, COX7A1, TFB1M, FGFR1, PAXIP1,
NFE2L2, ADAR, TRIM71, DAW1, BMPR2, NTN4, CREM, FENDRR, PDCD1, SCG5, FLNA, FUZ, VPS54, NOL3, IGF2R, PLA2G5, HOXA3, GDF15, KCNJ1, COL2A1, SMAD2, SGSH, KMT2A, PSEN2, UBR5,
CAV3, YAP1, CLEC4E, ZFAND5, VIP, NSD2, GPC3, KCNE3, ARL4D, AMHR2, SCPEP1, FZD4, GPX3, C1GALT1C1, SLC12A2, NFE2, CENPA, HPS4, STK11, ZEB1, CDH2, CSRP3, PTPN22, LEPR, NDUFS4,
TIMP4, MCOLN1, DHCR7, SYNE1, CDO1, GRIN1, LMF1, COQ9, SERPINF1, SPEN, ANGPTL6, HPRT1, CRIM1, BACH1, BBC3, PLEC, NEDD4L, PNMT, SCN5A, ADAM19, CRX, G6PD, LIMS2, TGFB1, FHOD3,
LGR4, TBC1D32, VANGL2, GDF1, HECTD1, MAP3K3, KIF3B, PTPRO, GPER1, DNAAF3, ANKS6, ABRA, GJB2, HCRT, MYLK3, MAP1S, IVNS1ABP, SIRT3, MCHR1, ADAM15, ETV2, ARID1A, IL1B, HDAC8, CCDC39,
PTPRM, LLGL2, IFT38, CSK, HIF3A, PDLIM7, RFX4, C4A, CD36, RRM2B, TBX6, HBEGF, KIDINS220, CCL13, SLC8A1, TNF, GNAO1, BNIP3, MAPK7, PRICKLE1, AGT, MAB21L2, TNIP1, CIMAP3, STEAP3,
PTPN11, CC2D1A, PATZ1, JAM3, USP8, CDC42, UBE3B, SLCO2A1, TP63, PRMT2, C3, NRG1, RAD23B, C1GALT1, FKBP1B, ZBTB14, P2RX2, CSRP2, GDNF, PDE6B, GATA5, ARHGEF15, UCP1, KCNJ8, LPL,
TSC2, NOS3, GNAT2, NUCB2, SOD1, GHR, ESAM, ALOX15, PEX7, AVPR1A, GNB5, MTERF4, MMP21, SMAD1, VEGFB, NODAL, HCN1, F11R, DYNC2LI1, ERRFI1, PTPRB, EIF2B5, ITPA, CHUK, ADRB2,
NUP133, PNPLA2, NTF3, XCL1, NSDHL, CCN2, RHBDF1, PIKFYVE, HMGA1, ABCC4, NDUFS6, G3BP1, GSK3B, ARRB1, CTNNA3, ASNS, MEGF8, SLC31A1, FOXS1, PSKH1, BBX, ATOH7, RGS2, ZNF148, MYH10,
SLC4A4, LMO2, TRA2B, IFT88, FBXL5, IFNGR1, FBXW8, SLC2A8, SERPING1, KLHL21, TNFRSF19, ACKR3, PSEN1, RGS5, MTA1, S1PR1, IFI27, EPO, MGP, MARVELD2, XBP1, BMAL1, GPX7, ITGB3, MPO,
TGFB2, SYK, FZD7, E2F5, CAPN2, CHGA, CFC1, NFATC4, ODAD2, NR6A1, SLIT3, ACTA2, ACVRL1, TRPV1, MMP9, CCM2L, GBE1, APLN, BCL6, GPR22, RIPPLY3, IL1A, CACNB3, F7, NR1H3,
THBS2, PPM1L, MPI, EDN1, VAC14, DNAH11, PCSK5, UTS2R, FBXW7, FH, WRN, KITLG, MAP3K1, ITGB1, ABCA3, HSD17B12, AGER, VCAM1, FNIP1, F2R, RFX5, ABCA1, FXYD1, TCAP, F9,
SIX1, BECN1, VAV3, MUS81, PTCD2, B3GNT6, PDGFA, PTGIR, DNM2, GLRX3, CHTOP, GJB6, ERG, SENP2, AKAP12, CHD7, ABCA12, PIK3C3, IFT25, TBK1, CACNA1C, LMBRD1, GUCA2B, PLAUR, ATP2B4,
ACACB, SLC34A2, APH1A, GNMT, KDM6A, NFATC3, ANXA6, ADGRG6, FGF2, THRB, CFH, PRKCE, DMD, NPR3, LDB1, THBS1, CCM2, AQP4, SAV1, FHL1, SLC22A5, TIMP3, FXN, DDAH1, RHO,
PTGS1, ACADM, SSBP2, FZD5, JUN, CLU, PGLYRP2, PLCG1, GUCY2C, XIAP, LRP2, DLK1, NDUFS3, CBX6, ADRA1D, CP, JAK1, ETS2, MMP7, CSF1, NOTO, GJA1, TBXA2R, PINX1, RAP1A,
TGFB3, SLC4A1, TGFBR2, SSR1, WDPCP, SMAD3, ANP32B, TRPC4AP, ADRA2B, MYL7, EPCAM, TMEM38B, SOCS7, NRP1, NME5, MB, SEMA3D, TBX3, CYP51A1, NIPBL, GALC, AIP, ZMPSTE24, POFUT1, BCOR,
MAPK11, TH, TIRAP, MYC, APOB, PNPLA6, CYP26A1, MRE11, AHR, RASIP1, HSP90AB1, PLPP3, KLF5, ERBB4, LPAR4, PPP3R1, P2RX4, SLC12A6, UBR4, SS18, F3, FBN1, KRT8, SMARCA1, CIAPIN1,
IL1RN, CSNK2A1, PFKM, BSCL2, ELOA, SLC9A1, FGFRL1, ARID3B, SMAD6, NCKAP1, KDR, ROBO1, PRPH2, TNNT2, SKI, DCTN5, LEF1, TLL1, SLC23A2, EPM2A, INPP5F, KLK3, FAT4, IER3, TBX5,
FOXN1, HOXD3, GNAS, SLC12A1, TWIST1, SLC4A5, KCNIP2, MAPK3, SOCS3, RUNDC1, ABCB4, FGF18, F2RL1, FOXE3, JARID2, ANK1, CEP290, MESP1, NT5E, FOXC1, COL4A5, TRPC4, SGCA, FRS2, SOX4,
VKORC1, CCR2, VIM, KDM5C, DUSP1, VIPR1, HEXIM1, TK1, KAT14, WASL, IGHM, SIRT7, CTH, COMMD1, NRARP, VCL, CHD2, A4GNT, HNRNPD, GPR17, PLA2G4A, INPP5D, PRKCD, MAPK8, TRPM2,
MYO1E, MYH6, RECK, RBL2, MAPKAPK2, ANKRD11, SLX4, IFT74, SOD2, AK1, TMSB4X, CYSLTR1, ADAMTS12, NAGLU, TRPM4, KIFAP3, HUS1, APC, DDX55, LYZ, MIR143, IKBKG, FADD, MAS1, FIG4,
ROCK2, XYLB, PTPN9, ERN1, ENTPD5, LIPA, OPA3, HCN3, SLC14A2, HSPA5, MAP2K1, PLAU, HADHA, EMILIN1, COL4A3, MYOZ2, NPHS2, NPHP4, NCKAP1L, JUP, ESR1, RHOB, IRS1, TNNT3, TLR4,
AQP3, MAPK8IP3, MAP3K7, MSTN, ITGA3, DBNL, MEF2A, ARSG, SSR3, SHH, PAX6, GBA1, RHOJ, CTNNB1, ODAD3, SPNS1, RORA, MASP2, HJV, PRKG1, CRTC1, RRAS2, SOS1, SEMA5A, SPEG,
EPAS1, RYR1, P2RX1, RAMP1, MRTFA, HOXB4, ADGRA2, MAP3K5, P2RY6, SPTAN1, ESR2, USP3, JMJD6, ARIH2, CASP3, HTRA2, ASCL2, NEU1, RASA1, DUSP6, KCNK6, ATP2A2, FOXP3, ADM, SERPIND1,
ITGB8, SFRP1, RGS6, PDS5A, P4HA1, PTK7, GUCY1B1, LMNA, PAX2, PTAFR, TRPV4, CCDC88A, RSPO2, EYA1, ADAM17, NCOR1, SMTN, CREB1, AIFM1, SOX11, ADAM10, PPIA, EIF2AK1, VCP, FBLN1,
CHRM3, PPARGC1A, MAP2K4, NACA, TICAM1, HIF1A, APOD, SPINT1, CCN3, MET, TFPI, HPS1, FHL2, ABCG5, CDKN1C, CXCR3, GDF2, ITGB4, SEMA3E, NOS1, PRDM16, RPL24, SHOX2, SRD5A3, PHIP,
TNNI3, RAD17, ANXA2, FLT1, PPP3CB, CSRP1, RSPO3, PTGER3, MEIS1, CFP, CEP41, GLMP, CITED1, CACNA1H, ROR2, PTCH1, SERPINC1, FLT4, PKD1, HEY2, RB1CC1, ZIC2, VDR, PITX2, RNF4,
GIT1, ADAMTS6, AP1M1, NKX2-3, GPR4, FOXC2, ARHGEF12, GSTZ1, NF1, ANGPT1, TRIM55, PSAP, PIK3R1, ARHGEF4, SCN1A, DBH, GAB1, KIF7, GPI, GTF2I, CD40LG, FLRT2, VCAN, ASL, QKI,
ERVFRD-1, HOXA13, SMTNL1, PRKAR1A, PLAC8, C2CD3, PLAT, SFTPC, SNORD50A, PHC1, MMP11, IDH2, PDPK1, ENG, MESP2, LOX, EN1, ASPH, ZNF385A, CEACAM1, ZFP36L2, FABP3, EPOR, SPTA1, MCPH1,
CLDN5, CX3CR1, NPM1, NR3C2, KAT2A, AP2B1, MGAT1, PBX1, AXIN1, ADAMTS9, LDHA, CUBN, TP53, POMT1, ZIC3, TBXT, TSC1, CLCN2, NPC2, GRIN2D, BIRC6, LIMK2, SNORD50B, LLGL1, CAMTA2,
ADRA1A, TWSG1, CACNA2D2, LEMD3, LY6E, KLF3, PARD3, RXRA, MMP2, CACNA1G, CCKBR, POR, SLN, MORF4L1, GLMN, LPIN1, MMP13, EPHX2, SPHK1, ROM1, HHAT, DLL4, RRAD, IL11RA, MIR22,
ITGA9, INS, MUC2, DCBLD2, ABCA5, PPP1R13B, NLRP6, FAM20A, NCF1, CDH23, MMUT, SLC2A4, TXNRD2, MDM4, PCSK6, ROCK1, PXN, IFT140, PGF, ITGA5, APOA1, RUNX1, ATE1, NXN, MANBA,
PLCG2, ERBB2, ARNT, ADRA2A, MAP3K2, BCAR1, PCSK1, MYL2, DDX11, PLVAP, SRSF10, FERMT3, SOX7, XIRP1, CYP11B1, GATA4, FBXO11, LIN28A, ACADVL, CRIPTO, PPARA, DDIT4, SGPL1, RTEL1, BRS3,
TIMP1, POFUT2, MPZL3, LTBP4, MEN1, SLC6A6, LUZP1, MLYCD, PPARGC1B, MIB1, FREM2, ARHGDIA, PRKCI, PLA2G15, TP73, PTK2, F10, CPAP, TBP, HPGD, NOX4, EDNRB, VWF, MED1, TBX18,
NDST1, EDNRA, ALPL, ZFP36L1, CERT1, TBC1D2B, IFT27, MPV17, LHX1, APEX1, RNLS, ATP7A, TLR2, PECAM1, SLC30A5, EGR1, KCNMB1, KRIT1, HMGCL, LDLR, AKAP13, LPCAT1, GATA2, DLX2, TNS1,
CBS, BICC1, SLC6A2, ILK, MYH11, IGFBP2, TAB2, ALDH1A2, SHC1, MAPK1, CYCS, DRC1, ABCB1, ADRA1B, ZFPM2, SCN10A, HIF1AN, CAMK2D, ETV6, RICTOR, FOSL1, TPH2, LCAT, CISD2, HDAC7,
TULP1, CDH5, WNT7B, THBD, TEAD1, TPM1, SORL1, GFAP, CDSN, NR2E1, OED, LIF, RARB, EGLN1, PROM1, SLC4A7, FBLN5, BABAM2, ECE1, PRKN, ENTPD1, ATMIN, ADD2, WT1, ERBB3,
ITGB2, OTX2, CYFIP2, CSF2, SNAP25, CASP8, POMC, FAIM, NR2F2, DISP1, NPPB, PROKR1, PLD1, BDKRB2, LEFTY1, SMAD5, KLHL20, SELP, HGF, ARSB, CALCB, TFAM, HSD11B2, KAT7, KIFBP,
ECSCR, FURIN, ACSL4, EFEMP2, KCNAB1, FKBP1A, MTAP, BTAF1, MRTFB, CTLA4, SLC20A1, ULK4, DNMT3B, NPR2, SHB, SIRT2, PABPC4, SLC25A4, UBE4B, PALB2, HS6ST1, BMP10, SALL4, DNAAF2, TFAP2B,
COL4A2, KIF27, HEG1, FFAR2, MAFB, CYP11B2, GAA, KIF3A, DVL2, NPHP3, FRAS1, GRB14, PBRM1, PDGFRB, HCN2, SLC39A4, RPS6KA6, LAMA4, CTSS, GSR, PTPN12, ABCB10, PRDM6, EYA3, B9D1,
ENPP1, TMEM100, HSPB8, CALCRL, LFNG, CDH1, RAD51D, DDX17, NPC1, TGM2, HP1BP3, CAV1, TCEA1, CLIC4, CYBB, PROX1, PROS1, SLC38A10, PPIF, FGF19, CACNA1B, DEDD, F2, ELAVL1, TFAP2A,
LAMP2, TLR3, RGS4, TBC1D4, BIN1, STARD13, SEMA3C, PLEKHA1, SDC4, MEOX2, ATP11A, DYNC2H1, ATOX1, F5, YWHAQ, MAPK14, TAB1, CTBS, HMOX2

Gene list: cardiovascular system phenotype
the observable morphological and physiological characteristics of the mammalian heart, blood vessels, or circulatory system that are manifested through development and lifespan (Mammalian Phenotype Ontology, MP_0005385)
Link: http://www.informatics.jax.org/searches/Phat.cgi?id=MP:0005385
